Gene set: 18778486-Table2b
Species: Homo sapiens
Database: Harmonizome dataset GeneSigDB Published Gene Signatures
Study: PMID:18778486
Link: http://genesigdb.org/genesigdb/signaturedetail.jsp?signatureId=18778486-Table2b
Set type: PubMedID
Association: gene-PubMedID associations by PubMedID of publication reporting gene signature
Measurement: association by data aggregation

Genes (20):
- ARFIP1 (ARF interacting protein 1)
- ARSD (arylsulfatase D)
- CCDC24 (coiled-coil domain containing 24)
- CUL7 (cullin 7)
- EDEM3 (ER degradation enhancing alpha-mannosidase like protein 3)
- FAAH (fatty acid amide hydrolase)
- FXYD3 (FXYD domain containing ion transport regulator 3)
- GOLT1A (golgi transport 1A)
- LTAP1 (lipid transport auxiliary protein 1)
- NEIL1 (nei like DNA glycosylase 1)
- ODAPH (odontogenesis associated phosphoprotein)
- OR7E91P (olfactory receptor family 7 subfamily E member 91 pseudogene)
- PHLDA3 (pleckstrin homology like domain family A member 3)
- PLEKHA6 (pleckstrin homology domain containing A6)
- RORC (RAR related orphan receptor C)
- TAF5L (TATA-box binding protein associated factor 5 like)
- TMEM63A (transmembrane protein 63A)
- ZNF497 (zinc finger protein 497)
- ZNF691 (zinc finger protein 691)
- ZNF692 (zinc finger protein 692)
